# myristoyltransferase activity (GO:0019107)

Organism: Homo sapiens
Source: miEAA, GO Annotations indirect mature

microRNAs (6):
- hsa-miR-23b-3p
- hsa-miR-744-5p
- hsa-miR-30d-5p
- hsa-miR-615-3p
- hsa-miR-186-5p
- hsa-miR-193b-3p
